Disease: Polymicrogyria due to TUBB2B mutation
Species: Homo sapiens
Database: Orphanet rare diseases and associated genes
Description: A rare, genetic, complex cerebral cortical malformation characterized by generalized or focal dysgyria (also named polymicrogyria-like cortical dysplasia) or alternatively by microlissencephaly with dysmorphic basal ganglia and dysgenesis of the corpus callosum. Clinical manifestations are variable and include microcephaly, seizures, hypotonia, developmental delay, severe psychomotor delay, ataxia, spastic diplegia or tetraplegia, and ocular abnormalities (strabismus, ptosis or optic atrophy).
Identifier: ORPHA:300573
Parent terms: is a Syndrome with a cerebellar malformation as a major feature; is a Other syndrome with a central nervous system malformation as a major feature; is a Multiple congenital anomalies/dysmorphic syndrome-intellectual disability; is a Genetic syndrome with a cerebellar malformation as a major feature; is a Genetic multiple congenital anomalies/dysmorphic syndrome-intellectual disability

Associated genes (1):
- TUBB2B (tubulin beta 2B class IIb): disease-causing germline mutation(s), PMID:19465910
